Organism: Dictyostelium discoideum
Source: Gene Ontology annotations
Aspect: molecular function
Evidence codes: IBA biological aspect of ancestor

Genes annotated directly (1):
- ucpC (mitochondrial 2-oxoglutarate/malate carrier protein): enables, IBA

GO term: malate transmembrane transporter activity
Enables the transfer of malate from one side of a membrane to the other. Malate is a chiral hydroxydicarboxylic acid, hydroxybutanedioic acid. The (+) enantiomer is an important intermediate in metabolism as a component of both the TCA cycle and the glyoxylate cycle.
Identifier: GO:0015140
Parent terms: is a C4-dicarboxylate transmembrane transporter activity
